ZBTB45 (zinc finger and BTB domain containing 45)
Homo sapiens, ChEA3 tissue library, all tissues

Content: genes co-expressed with the factor in samples of this tissue

Co-expressed genes (300):
JMJD8, ARHGDIA, MCRIP2, CPTP, MLST8, TIGD5, GLI4, CSNK1D, FZR1, E4F1, MED16, WDR24, WFIKKN1, DOHH, RECQL4, SLC33A2, ZNF446, RCE1, RAB26, SLC25A10, KAZALD1, DMPK, SPSB2, RTEL1-TNFRSF6B, RAB11FIP3,
ACP4, RPUSD1, ANTKMT, LRFN4, LRRC24, OR6L2P, RNF40, AJM1, HSF1, MBD3, FSCN2, ZNHIT2, GPAA1, ZNF324, CTU2, PEX39, OGFOD2, STUB1, NTN3, CIMAP1B, PROSER2, SLC38A10, MBLAC1, POM121L4P, ZNF646,
ZNF79, DPP7, LENEP, SF3A2, CNOT3, POLDIP2, TMEM129, B3GALT4, DVL2, AKT1S1, HGS, ZNF580, HAGHL, AC004980.7, ARFGAP2, CIMAP1A, SPATA2L, MSLNL, EME2, GGCX, RAB40C, PAQR4, TMEM102, SCAF1, TMC5,
ZNF354A, C8orf82, DNASE1L2, RP11-486B10.4, TBL3, LRRC14, RNF224, FAAP100, ADAM21P1, CSPG4P11, BRF1, MAF1, GPS1, HEXIM1, SLC25A22, RAVER1, ARRDC1, NEURL4, P2RY11, GPR179, SCAND1, PTOV1, TAS1R3, DUS1L, FAM174C,
ABHD14B, CTB-60B18.10, ZNF865, CLLU1-AS1, RAB1B, METRN, RBM14, CHERP, ZNF629, CFAP410, FADD, LRWD1, TAF6L, ZNF276, RP11-69H7.2, HDAC10, IFFO1, ANAPC2, TRIM41, GNB2, MCCD1, CCDC106, EGFL7, THOP1, MAZ,
RHOF, KCTD13, KLF16, CYC1, PRR12, GGA3, VPS51, FASTK, ZBTB12, CACTIN, BEST1, GSTT1, ARMC5, GFER, CORO1B, C6orf47, TEDC2, BTBD2, ZNF687, ISOC2, RBM42, KLC2, CFL1, SHARPIN, ADRM1,
TMEM184A, CCDC97, PPP1R35, CDC37, TAOK2, UFSP1, LONP1, RNF225, NCLN, AC138035.3, REXO1, SLC35B2, CCDC85B, MAP1S, SMARCB1, PES1, MAP3K12, NAPRT, HMG20B, BRAT1, KEAP1, TMED9, FBXL19, MRPS2, MC1R,
PKMYT1, IGBP1P3, SLC34A3, ARMC7, SCYL1, CTC-281F24.5, LZTR1, RCC1L, ZNF205, SRMS, RIPOR1, ATP6V0C, MRPS34, PTGER1, CDT1, RP11-1036E20.7, MRPL12, ZNF653, FPGS, PTPA, CAMTA2, HSD17B1P1, SGSH, RRP7A, RAB5C,
MZT2B, ERF, RXFP4, ZBTB45P2, THAP7, CSPG4P10, RALY, FBXL6, NLRX1, ZC3H3, DCAF15, TOMM40, RHOT2, CLUH, HSPBP1, TRABD, ZNF316, COX20, HCFC1R1, NACC1, MRPL4, METTL26, SRRT, SDF4, SLX1A,
ZSWIM4, THEM6, STK11, PYCR3, ARL6IP4, PFKL, KRT87P, ACADVL, PGP, MRPL41, MATK, UBE2M, PDF, UBA1, ABHD8, NDUFB10, GTPBP6, DDX56, DNAAF8, SLC4A2, PRCC, CHMP1A, TLCD1, TMEM250, AP2M1,
RNH1, INTS1, GET3, CLPTM1, RABL6, EPN1, SLC25A1, PTBP1, LMF2, GPR137, RAB35, XAB2, KATNB1, PMVK, OGFR, RAB11B, DPP3, IRF2BP1, YEATS4, SPSB3, MIB2, AP1S1, AP5M1, BCKDK, FREY1,
SYNGR2, PIAS4, LSM4, TSPO, ATAD3A, ATP6AP1, POLRMT, H2AX, SURF6, WBP1, FOXD4L4, MZF1, ZNF213, ARHGEF18, PIGQ, NUCB1, PPP4C, DAPK3, TMX3, GLIS2, INO80E, STRN4, DDX54, VPS4A, SLC39A13
